# neuron recognition

Organism: Homo sapiens
Source: Gene Ontology annotations
Aspect: biological process
Evidence codes: IEA electronic annotation; NAS non-traceable author statement; TAS traceable author statement

The process in which a neuronal cell in a multicellular organism interprets its surroundings.

Genes annotated directly (5):
- CNTNAP2 (contactin associated protein 2): involved in, NAS PMID:10624965
- IGLON5 (IgLON family member 5): involved in, IEA
- NTM (neurotrimin): involved in, TAS PMID:7891157; IEA
- OPCML (opioid binding protein/cell adhesion molecule like): involved in, TAS PMID:7891157; IEA
- PCDH12 (protocadherin 12): involved in, TAS PMID:10380929

Further genes annotated to more specific terms (37):
- AMIGO1 (adhesion molecule with Ig like domain 1)
- APP (amyloid beta precursor protein)
- ARHGAP35 (Rho GTPase activating protein 35)
- BSG (basigin (Ok blood group))
- CASP3 (caspase 3)
- CDK5R1 (cyclin dependent kinase 5 regulatory subunit 1)
- CNTN2 (contactin 2)
- CNTN4 (contactin 4)
- CNTN6 (contactin 6)
- CRTAC1 (cartilage acidic protein 1)
- DSCAM (DS cell adhesion molecule)
- DSCAML1 (DS cell adhesion molecule like 1)
- EFNA5 (ephrin A5)
- EMB (embigin)
- EPHA3 (EPH receptor A3)
- EPHA4 (EPH receptor A4)
- EPHA5 (EPH receptor A5)
- EPHB2 (EPH receptor B2)
- EPHB3 (EPH receptor B3)
- GAP43 (growth associated protein 43)
- IGSF9 (immunoglobulin superfamily member 9)
- MEGF8 (multiple EGF like domains 8)
- MYPN (myopalladin)
- NEXN (nexilin F-actin binding protein)
- NPTN (neuroplastin)
- NRCAM (neuronal cell adhesion molecule)
- PALLD (palladin, cytoskeletal associated protein)
- PLXND1 (plexin D1)
- ROBO1 (roundabout guidance receptor 1)
- ROBO2 (roundabout guidance receptor 2)
- ROBO3 (roundabout guidance receptor 3)
- ROBO4 (roundabout guidance receptor 4)
- RTN4 (reticulon 4)
- SEMA5A (semaphorin 5A)
- TNFRSF21 (TNF receptor superfamily member 21)
- TNN (tenascin N)
- YWHAZ (tyrosine 3-monooxygenase/tryptophan 5-monooxygenase activation protein zeta)

Identifier: GO:0008038
Synonyms: neuronal cell recognition
Parent terms: is a cell recognition; part of neuron development
Child terms with annotated genes: axonal fasciculation (17); synaptic target recognition (2); axon choice point recognition (5); dendrite self-avoidance (15)
